Organism: Homo sapiens
Source: miEAA, GO Annotations indirect mature

microRNAs (109):
- hsa-let-7f-2-3p
- hsa-miR-101-3p
- hsa-miR-106a-5p
- hsa-miR-106b-5p
- hsa-miR-1185-1-3p
- hsa-miR-1185-2-3p
- hsa-miR-1200
- hsa-miR-1253
- hsa-miR-1276
- hsa-miR-130a-3p
- hsa-miR-130b-3p
- hsa-miR-142-5p
- hsa-miR-145-5p
- hsa-miR-147a
- hsa-miR-17-5p
- hsa-miR-181c-5p
- hsa-miR-1827
- hsa-miR-18a-5p
- hsa-miR-1910-3p
- hsa-miR-196a-5p
- hsa-miR-196b-5p
- hsa-miR-19a-3p
- hsa-miR-19b-3p
- hsa-miR-202-5p
- hsa-miR-204-5p
- hsa-miR-20a-5p
- hsa-miR-20b-5p
- hsa-miR-21-5p
- hsa-miR-211-5p
- hsa-miR-216a-5p
- hsa-miR-23b-5p
- hsa-miR-2682-5p
- hsa-miR-301a-3p
- hsa-miR-301b-3p
- hsa-miR-302b-3p
- hsa-miR-302d-3p
- hsa-miR-3065-5p
- hsa-miR-3200-5p
- hsa-miR-335-5p
- hsa-miR-33a-3p
- hsa-miR-34a-5p
- hsa-miR-34b-5p
- hsa-miR-34c-5p
- hsa-miR-3609
- hsa-miR-3666
- hsa-miR-370-3p
- hsa-miR-372-3p
- hsa-miR-373-3p
- hsa-miR-3978
- hsa-miR-409-3p
- hsa-miR-4295
- hsa-miR-4316
- hsa-miR-4324
- hsa-miR-4438
- hsa-miR-449a
- hsa-miR-449b-5p
- hsa-miR-449c-5p
- hsa-miR-454-3p
- hsa-miR-4649-3p
- hsa-miR-4732-5p
- hsa-miR-4796-3p
- hsa-miR-488-3p
- hsa-miR-495-3p
- hsa-miR-505-3p
- hsa-miR-515-5p
- hsa-miR-519a-3p
- hsa-miR-519b-3p
- hsa-miR-519c-3p
- hsa-miR-519d-3p
- hsa-miR-519e-5p
- hsa-miR-520a-3p
- hsa-miR-526b-3p
- hsa-miR-544b
- hsa-miR-548ah-5p
- hsa-miR-548c-3p
- hsa-miR-548u
- hsa-miR-551b-5p
- hsa-miR-5590-3p
- hsa-miR-5688
- hsa-miR-570-3p
- hsa-miR-574-5p
- hsa-miR-582-5p
- hsa-miR-590-5p
- hsa-miR-595
- hsa-miR-606
- hsa-miR-610
- hsa-miR-630
- hsa-miR-6511a-5p
- hsa-miR-655-3p
- hsa-miR-6758-3p
- hsa-miR-6758-5p
- hsa-miR-6770-5p
- hsa-miR-6777-3p
- hsa-miR-6806-5p
- hsa-miR-6808-5p
- hsa-miR-6818-5p
- hsa-miR-6832-5p
- hsa-miR-6856-5p
- hsa-miR-6867-5p
- hsa-miR-6893-5p
- hsa-miR-7151-3p
- hsa-miR-7159-5p
- hsa-miR-7161-5p
- hsa-miR-7162-3p
- hsa-miR-7849-3p
- hsa-miR-9-5p
- hsa-miR-92a-3p
- hsa-miR-93-5p
- hsa-miR-940

microRNA set: cell proliferation involved in endocardial cushion morphogenesis (GO:1905315)
